Organism: Gallus gallus
Source: Gene Ontology annotations
Aspect: biological process
Evidence codes: IEA electronic annotation

Genes annotated directly (1):
- SLC15A4 (solute carrier family 15 member 4): involved in, IEA

Further genes annotated to more specific terms (3):
PMS2, PAXIP1, MSH2

GO term: regulation of isotype switching to IgG isotypes
Any process that modulates the frequency, rate or extent of isotype switching to IgG isotypes.
Identifier: GO:0048302
Synonyms: regulation of class switch recombination to IgG isotypes; regulation of class switching to IgG isotypes; regulation of isotype switch recombination to IgG isotypes
Parent terms: is a regulation of isotype switching
Regulates: regulates isotype switching to IgG isotypes
Child terms with annotated genes: positive regulation of isotype switching to IgG isotypes (3)
